dendrite self-avoidance
Homo sapiens, Harmonizome dataset GO Biological Process Annotations 2025

The process in which dendrites recognize and avoid contact with sister dendrites from the same cell. (Gene Ontology, GO_0070593)

Link: http://amigo.geneontology.org/amigo/term/GO:0070593
Set type: biological process
Association: gene-biological process associations from curated gene annotations
Measurement: association by literature curation

Genes (15):
- BSG (basigin (Ok blood group))
- CNTN2 (contactin 2)
- CNTN4 (contactin 4)
- CNTN6 (contactin 6)
- DSCAM (DS cell adhesion molecule)
- DSCAML1 (DS cell adhesion molecule like 1)
- EMB (embigin)
- IGSF9 (immunoglobulin superfamily member 9)
- MYPN (myopalladin)
- NEXN (nexilin F-actin binding protein)
- NPTN (neuroplastin)
- PALLD (palladin, cytoskeletal associated protein)
- ROBO3 (roundabout guidance receptor 3)
- ROBO4 (roundabout guidance receptor 4)
- TNN (tenascin N)
